# pigment granule maturation

Organism: Mus musculus
Source: Gene Ontology annotations
Aspect: biological process
Evidence codes: IEA electronic annotation; ISO sequence orthology; ISS sequence or structural similarity

Steps required to form a membrane-bounded organelle into a pigment granule containing pigment. Maturation is a developmental process, independent of morphogenetic (shape) change, that is required for a cell or structure to attain its fully functional state.

Genes annotated directly (1):
- Cd63 (CD63 antigen): involved in, ISS; IEA; ISO

Further genes annotated to more specific terms (10):
- Ankrd27 (ankyrin repeat domain 27)
- Ap1m1 (adaptor-related protein complex AP-1, mu subunit 1)
- Rab38 (RAB38, member RAS oncogene family)
- Bloc1s6 (biogenesis of lysosomal organelles complex-1, subunit 6, pallidin)
- Bloc1s3 (biogenesis of lysosomal organelles complex-1, subunit 3)
- Bloc1s5 (biogenesis of lysosomal organelles complex-1, subunit 5, muted)
- Rab32 (RAB32, member RAS oncogene family)
- Ap1g1 (adaptor protein complex AP-1, gamma 1 subunit)
- Oca2 (oculocutaneous albinism II)
- Ap3d1 (adaptor-related protein complex 3, delta 1 subunit)

Identifier: GO:0048757
Parent terms: is a developmental maturation; is a cellular pigment accumulation; part of pigment cell differentiation
Child terms with annotated genes: endosome to pigment granule transport (11)
